V4L.a
Caenorhabditis elegans, Alliance of Genome Resources curated wild-type expression

Anterior daughter cell of V4L, fuses into postembryonic large hypodermal syncytium hyp7.

Identifier: WBbt:0004264
Parent terms: is a hyp7 precursor cell

Genes expressed here (2):
- pop-1 (Protein pop-1): (Nematoda Life Stage, immunohistochemistry) PMID:11171341
- elt-1 (GATA-type domain-containing protein;Transcription factor elt-1): (L2 larva Ce, RNA in situ) PMID:29108019
